Organism: Homo sapiens
Source: miEAA, GO Annotations indirect mature

microRNAs (1):
hsa-miR-146a-5p

microRNA set: regulation of complement activation, alternative pathway (GO:0030451)
